Organism: Danio rerio
Source: ZFIN single-gene phenotypes, by affected structure or process (part 3 of 15)
Aspect: zebrafish anatomy
Further genes annotated only to more specific terms: 4075

Genes whose perturbation gives this phenotype, continued:
- dusp6: (absent) dusp6<um239/um239> ZDB-PUB-180317-1; (decreased life span) dusp6<um239/um239> ZDB-PUB-180317-1; (absent) dusp6<pt30a/pt30a> ZDB-PUB-180223-14
- ptprk: (decreased amount) ptprk<umc14/umc14> ZDB-PUB-180907-4; (decreased amount) ptprk<umc15/umc15> ZDB-PUB-180907-4
- uchl5: (decreased amount) WT + MO2-uchl5 ZDB-PUB-161215-13
- unm_tz309: (decreased mobility) unm_tz309<tz309/tz309> ZDB-PUB-970210-34; (viability) unm_tz309<tz309/tz309> ZDB-PUB-970210-34
- cthrc1a (collagen triple helix repeat containing 1a): (anterior-posterior axis decreased length) AB + MO1-cthrc1a ZDB-PUB-190512-8; (anterior-posterior axis curved) AB + MO1-cthrc1a ZDB-PUB-190512-8
- glula: (viability) AB + MO1-glula ZDB-PUB-241114-2
- matn1: (decreased size) WT + MO3-matn1 + MO4-tp53 ZDB-PUB-140123-12; (decreased pigmentation) WT + MO3-matn1 ZDB-PUB-140123-12; (decreased size) WT + MO3-matn1 ZDB-PUB-140123-12
- dspb: (increased amount) ia48Tg + MO1-dspb ZDB-PUB-180310-9
- sox19b: (increased amount) WT + MO6-sox19b ZDB-PUB-191218-2; (apoptotic process increased occurrence) WT + MO5-sox19b ZDB-PUB-120111-3; (positive regulation of endopeptidase activity increased occurrence) WT + MO5-sox19b ZDB-PUB-120111-3; 13 more
- tun: (shape) tun<m357> (AB) ZDB-PUB-060503-2
- antxr2a: (decreased length) WT + MO3-antxr2a ZDB-PUB-121206-29; (decreased length) WT + MO2-antxr2a ZDB-PUB-121206-29
- ush2a: (increased amount) ush2a<rmc1/rmc1> (TL) ZDB-PUB-200131-7
- birc5a: (bent) birc5a<hi2111Tg> ZDB-PUB-060503-2; (bent) birc5a<hi1326Tg> ZDB-PUB-060503-2; (bent) birc5a<hi3018cTg> ZDB-PUB-060503-2; 2 more
- trappc11: (dead) trappc11<hi1532bTg> ZDB-PUB-110519-27; (increased amount) trappc11<hi1532bTg/hi1532bTg> ZDB-PUB-160613-1; (decreased amount) trappc11<hi1532bTg/hi1532bTg> ZDB-PUB-160613-1; 5 more
- mfsd2aa: (dead) s896Tg + MO1-mfsd2aa ZDB-PUB-150526-2; (dead) AB/TU + MO1-mfsd2aa ZDB-PUB-150526-2
- chd7: (decreased pigmentation) w47Tg + MO8-chd7 ZDB-PUB-160716-5; (decreased amount) chd7<sr5/sr5> ZDB-PUB-221227-3; (decreased life span) chd7<hsi3/hsi3> ZDB-PUB-221108-16; 24 more
- smchd1: (decreased amount) smchd1<ns301/+> (AB) ZDB-PUB-220625-1; (decreased amount) smchd1<ns302/ns302> (AB) ZDB-PUB-220625-1; (decreased amount) smchd1<ns303/ns303> (AB) ZDB-PUB-220625-1; 5 more
- hmox2a: (decreased amount) WT + CRISPR1-hmox2a + CRISPR2-hmox2a + CRISPR3-hmox2a + CRISPR4-hmox2a ZDB-PUB-210922-21
- mycbp2: (viability) mycbp2<th36b/th36b> ZDB-PUB-970210-33; (low saturation) mycbp2<th36b/th36b> ZDB-PUB-970210-35; (viability) mycbp2<ty130b/ty130b> ZDB-PUB-970210-35; 58 more
- lss: (dead) lss<nu60/nu60> ZDB-PUB-200521-6; (cholesterol decreased amount) lss<nu60/nu60> ZDB-PUB-200521-6; (decreased life span) lss<nu60/nu60> ZDB-PUB-200521-6
- tob1a (transducer of ERBB2, 1a): (wholly dorsalized) TU + MO1-tob1a ZDB-PUB-070601-1
- pmaip1: (cell population proliferation decreased process quality) WT + MO2-pmaip1 + MO3-pmaip1 ZDB-PUB-140513-391; (apoptotic process decreased process quality) WT + MO2-pmaip1 + MO3-pmaip1 ZDB-PUB-140513-391; (mitotic cell cycle process quality) WT + MO2-pmaip1 + MO3-pmaip1 ZDB-PUB-140513-391; 1 more
- lyo: (dead) lyo<tft69/tft69> (AB) ZDB-PUB-110119-23
- pde6a: (decreased amount) pde6a<sa14581/sa14581> (AB) ZDB-PUB-210608-20
- robo3: (movement behavioral quality) robo3<tx209/tx209> ZDB-PUB-970210-34; (movement behavioral quality) robo3<tg224a/tg224a> ZDB-PUB-970210-34; (viability) robo3<tw204/tw204> ZDB-PUB-970210-34; 6 more
- sod2: (decreased amount) WT + MO1-sod2 ZDB-PUB-170707-3
- rgp1: (increased amount) rgp1<vmc5/vmc5> (AB) ZDB-PUB-230228-32; (increased amount) rgp1<vmc6/vmc6> (AB) ZDB-PUB-230228-32; (decreased length) AB + CRISPR1-rgp1 ZDB-PUB-200115-5; 1 more
- vars1 (valyl-tRNA synthetase 1): (decreased life span) vars1<hi558Tg/hi558Tg> ZDB-PUB-190214-3; (decreased amount) vars1<lv101/lv101> ZDB-PUB-190214-3; (dead) vars1<hi558Tg/hi558Tg> ZDB-PUB-190214-3; 3 more
- f2r: (decreased amount) f2r<zf3742/zf3742> ZDB-PUB-211129-9
- rap1aa: (increased curvature) WT + MO1-rap1aa ZDB-PUB-070310-7; (decreased length) WT + MO1-rap1aa ZDB-PUB-070310-7
- pard3ab (par-3 family cell polarity regulator alpha, b): (semi-lethal (sensu genetics)) pard3ab<fh305/fh305> ZDB-PUB-140819-6; (decreased length) pard3ab<fh305/fh305> ZDB-PUB-140819-6; (posterior region curved) pard3ab<fh305/fh305> ZDB-PUB-140819-6
- gsx1: (decreased length) gsx1<y689/y689> ZDB-PUB-221004-5; (decreased length) gsx1<y689/+> ZDB-PUB-221004-5
- dldh (dihydrolipoamide dehydrogenase): (lactate increased amount) dldh<cri3/cri3> (AB) ZDB-PUB-240821-5; (2-oxoglutarate(2-) increased amount) dldh<cri3/cri3> (AB) ZDB-PUB-240821-5; (isoleucine increased amount) dldh<cri3/cri3> (AB) ZDB-PUB-240821-5; 9 more
- mttp: (decreased length) mttp<y79/y79> ZDB-PUB-200810-11; (decreased mass) mttp<y79/y79> ZDB-PUB-200810-11; (dead) mttp<y79/y79> ZDB-PUB-130708-56
- tmem201 (transmembrane protein 201): (lacks all parts of type dorsal longitudinal anastomotic vessel) tmem201<zf3776/zf3776> ZDB-PUB-220323-17; (decreased amount) tmem201<zf3776/zf3776> ZDB-PUB-220323-17
- raptor: (cytosolic ribosome decreased amount) WT + MO1-raptor ZDB-PUB-171219-3; (cytosolic large ribosomal subunit decreased amount) WT + MO1-raptor ZDB-PUB-171219-3; (cytosolic small ribosomal subunit decreased amount) WT + MO1-raptor ZDB-PUB-171219-3
- cenpt: (necrotic) WT + MO1-cenpt ZDB-PUB-171212-11; (decreased length) WT + MO2-cenpt ZDB-PUB-171212-11; (necrotic) WT + MO2-cenpt ZDB-PUB-171212-11; 2 more
- alpk2: (decreased amount) AB + MO1-alpk2 + MO2-alpk2 ZDB-PUB-180612-3
- satb2: (decreased amount) WT + MO2-satb2 + MO3-satb2 ZDB-PUB-211022-41; (viability) satb2<svn1/svn1> ZDB-PUB-211022-41; (increased amount) WT + MO2-satb2 + MO3-satb2 ZDB-PUB-211022-41; 4 more
- unm_m72: (shape) unm_m72<m72> (AB) ZDB-PUB-060503-2
- crhr1: (increased amount) crhr1<ca403/ca403> (TL) ZDB-PUB-250217-1
- crtap (cartilage associated protein): (decreased length) crtap<upv1/upv1> ZDB-PUB-200403-81; (decreased length) crtap<upv1/+> ZDB-PUB-200403-81
- slc2a1b: (degree of pigmentation) zf565Tg + MO2-slc2a1b ZDB-PUB-141112-7; (decreased pigmentation) zf565Tg + MO2-slc2a1b ZDB-PUB-141112-7; (decreased length) zf565Tg + MO3-slc2a1b ZDB-PUB-141112-7; 2 more
- plxna1a: (decreased amount) TL + MO1-plxna1a ZDB-PUB-210407-56
- dusp26: (increased amount) WT + MO1-dusp26 ZDB-PUB-170714-11
- elna: (swollen) elna<sa12235/+> ZDB-PUB-230706-52; (swollen) elna<sa12235/sa12235> ZDB-PUB-230706-52; (viability) elna<sa12235/+> ZDB-PUB-230706-52; 1 more
- tg: (decreased weight) tg<ihb568/ihb568> (AB) ZDB-PUB-210828-23; (decreased length) tg<ihb568/ihb568> (AB) ZDB-PUB-210828-23; (thyroxine decreased amount) tg<ihb568/ihb568> (AB) ZDB-PUB-210828-23; 2 more
- polr3h: (decreased amount) AB + MO1-polr3h ZDB-PUB-160507-8
- mmp13a.1: (anterior-posterior axis curved ventral) AB + MO2-mmp13a.1 ZDB-PUB-070907-18
- otofb: (decreased amount) otofb<sa16297/sa16297> (AB) ZDB-PUB-210513-8; (increased amount) otofb<sa16297/sa16297> (AB) ZDB-PUB-210513-8; (swimming behavior process quality) otofb<sa16297/sa16297> (AB) ZDB-PUB-210513-8
- dpm3: (decreased amount) AB + MO2-dpm3 ZDB-PUB-160614-13; (dead) AB + MO2-dpm3 ZDB-PUB-160614-13; (nucleus apoptotic) AB + MO2-dpm3 ZDB-PUB-160614-13
- mak: (decreased size) mak<s351/s351> ZDB-PUB-240530-15
- web: (lethal (sensu genetics)) web<tc288b/tc288b> ZDB-PUB-060503-2
- prdm5: (quality) prdm5<hi61Tg> ZDB-PUB-060503-2; (decreased size) prdm5<hi61Tg/hi61Tg> ZDB-PUB-991102-1
- pik3c3: (increased amount) pik3c3<zf2161/zf2161> ZDB-PUB-180708-1; (decreased amount) pik3c3<zf2161/zf2161> ZDB-PUB-180708-1; (bent) pik3c3<zf2160/zf2160> ZDB-PUB-180708-1; 5 more
- melk (maternal embryonic leucine zipper kinase): (has fewer parts of type nucleate erythrocyte) WT + MO1-melk ZDB-PUB-061222-9
- lrp4: (decreased amount) AB + MO1-lrp4 ZDB-PUB-181018-5; (increased amount) AB + MO1-lrp4 ZDB-PUB-181018-5
- insrb: (glucose increased amount) insrb<ihb358/ihb358> ZDB-PUB-220428-3; (glucose decreased amount) insrb<ihb358/ihb358> ZDB-PUB-190108-21; (decreased amount) insrb<ihb358/ihb358> ZDB-PUB-190108-21; 5 more
- stxbp1b: (increased pigmentation) stxbp1b<s3001/s3001> (WIK) ZDB-PUB-160311-4
- selenon: (decreased amount) selenon<cl502/cl502> (AB) ZDB-PUB-250317-3; (decreased amount) selenon<cl503/cl503> (AB) ZDB-PUB-250317-3; (decreased amount) selenon<cl504/cl504> (AB) ZDB-PUB-250317-3
- stxbp1a: (decreased mobility) stxbp1a<s3000/s3000> (WIK) ZDB-PUB-160311-4; (metabolic process decreased process quality) stxbp1a<s3000/s3000> (WIK) ZDB-PUB-160311-4; (immobile) stxbp1a<s3000/s3000> (WIK) ZDB-PUB-160311-4; 3 more
- birc6-as2 (birc6 antisense RNA 2): (absent) birc6-as2<um209/um209> ZDB-PUB-141224-21
- vgll4a (vestigial-like family member 4a): (decreased amount) vgll4a<cbm23/cbm23> (AB/TU) ZDB-PUB-240306-14; (decreased length) vgll4a<cbm23/cbm23> (AB/TU) ZDB-PUB-240306-14; (decreased length) vgll4a<cbm23/+> (AB/TU) ZDB-PUB-240306-14
- pol: (viability) pol<ty124d/ty124d> ZDB-PUB-970210-34; (decreased behavioural activity) pol<ty124d/ty124d> ZDB-PUB-970210-34; (lethal (sensu genetics)) pol<ty32b/ty32b> ZDB-PUB-060503-2; 6 more
- vegfba: (dead) WT + MO1-vegfba ZDB-PUB-151021-9
- clvs2: (decreased amount) WT + MO2-clvs2 ZDB-PUB-211211-4
- rac2: (decreased length) rac2<uwm32/uwm32> ZDB-PUB-161113-3; (decreased size) rac2<uwm32/uwm32> ZDB-PUB-161113-3; (decreased life span) rac2<uwm32/uwm32> ZDB-PUB-161113-3
- pcsk9: (dead) WT + MO1-pcsk9 ZDB-PUB-060816-15
- smo: (lethal (sensu genetics)) smo<hi2329bTg/hi2329bTg> ZDB-PUB-080826-21; (absent) smo<b641/b641> ZDB-PUB-150926-3; (quality) smo<hi2329bTg> ZDB-PUB-060503-2; 8 more
- capn12: (decreased life span) WT + MO1-capn12 ZDB-PUB-161025-17; (viability) WT + MO1-capn12 ZDB-PUB-161025-17
- unm_ty204: (decreased mobility) unm_ty204<ty204/ty204> ZDB-PUB-970210-34; (viability) unm_ty204<ty204/ty204> ZDB-PUB-970210-34
- unm_tp202: (shape) unm_tp202<tp202> ZDB-PUB-060503-2
- ste: (viability) ste<tf220/tf220> ZDB-PUB-970210-34; (lethal (sensu genetics)) ste<tf220/tf220> ZDB-PUB-060503-2
- atp6v1e1b: (dead) atp6v1e1b<hi577aTg/hi577aTg> ZDB-PUB-140513-269
- dab2: (decreased length) dab2<pd1162/pd1162> ZDB-PUB-190903-3; (decreased life span) dab2<pd1162/pd1162> ZDB-PUB-190903-3; (increased amount) AB + CRISPR1-dab2 ZDB-PUB-160113-5; 1 more
- vcla: (increased amount) vcla<bns241/bns241> ZDB-PUB-190405-15; (increased amount) vcla<bns241/+> ZDB-PUB-190405-15; (decreased amount) vcla<bns241/bns241> ZDB-PUB-190405-15
- hsp90b1: (viability) AB + MO3-hsp90b1 ZDB-PUB-170817-20
- blo: (shape) blo<tm289/tm289> ZDB-PUB-970210-9; (shape) blo<tm289> ZDB-PUB-060503-2
- tfap2e: (decreased pigmentation) AB/TL + MO3-tfap2e ZDB-PUB-250109-32; (decreased life span) AB/TL + MO2-tfap2e ZDB-PUB-250109-32; (decreased life span) AB/TL + MO3-tfap2e ZDB-PUB-250109-32; 6 more
- tdo: (decreased behavioural activity) tdo<tp8/tp8> ZDB-PUB-970210-34; (movement behavioral quality) tdo<tp31/tp31> ZDB-PUB-970210-16; (movement behavioral quality) tdo<tt245/tt245> ZDB-PUB-970210-16; 17 more
- kas: (bent) kas<ty122/ty122> ZDB-PUB-060503-2; (lethal (sensu genetics)) kas<ty122/ty122> ZDB-PUB-060503-2; (bent) kas<ty122/ty122> ZDB-PUB-970210-16; 2 more
- vsx1: (wholly dorsalized) WT + MO2-vsx1 ZDB-PUB-140826-7; (decreased life span) WT + MO2-vsx1 ZDB-PUB-140123-18; (wholly dorsalized) WT + MO2-vsx1 ZDB-PUB-140123-18
- sap30l: (decreased amount) AB + MO2-sap30l ZDB-PUB-120724-30; (decreased amount) AB + MO1-sap30l ZDB-PUB-120724-30
- otud6b: (decreased amount) otud6b<ihb2020704/ihb2020704> (AB) ZDB-PUB-210630-4
- mob4: (decreased amount) TU + MO2-mob4 ZDB-PUB-220624-17; (absent) mob4<pc43/pc43> (TU) ZDB-PUB-220624-17
- gid8a: (ventralized) AB + MO1-gid8a ZDB-PUB-170823-5
- smoc2: (anterior-posterior axis decreased length) WT + MO4-tp53 + MO5-smoc2 ZDB-PUB-140722-8
- drd2b: (decreased length) WT + MO1-drd2b ZDB-PUB-051214-22
- twist2: (decreased amount) twist2<zf3421/zf3421> (AB) ZDB-PUB-201208-19; (increased amount) twist2<zf3421/zf3421> (AB) ZDB-PUB-201208-19; (decreased weight) twist2<zf3421/+> (AB) ZDB-PUB-201208-19; 1 more
- ccl25b: (posterior region decreased amount) TU + MO2-ccl25b ZDB-PUB-170815-11; (posterior region increased amount) TU + MO2-ccl25b ZDB-PUB-170815-11
- unm_t30456: (dwarf-like) unm_t30456<t30456> (TU) ZDB-PUB-060606-1
- bcl2l10: (dead) WT + MO1-bcl2l10 ZDB-PUB-110524-33
- rps24: (decreased amount) WT + MO2-rps24 ZDB-PUB-250310-2
- lmo2 (LIM domain only 2 (rhombotin-like 1)): (malformed) WIK + CRISPR3-lmo2 ZDB-PUB-220514-8; (decreased amount) WIK + MO2-lmo2 ZDB-PUB-170805-4; (lacks all parts of type nucleate erythrocyte) lmo2<vu270/vu270> (AB) ZDB-PUB-120724-24; 3 more
- cbfb: (decreased amount) fr101Tg; fr103Tg + MO3-cbfb ZDB-PUB-180119-3
- tectb (tectorin beta): (lacks all parts of type lateral crista) WT + MO1-tectb ZDB-PUB-110811-36
- ctsd: (decreased length) WT + MO1-ctsd ZDB-PUB-110713-69; (dead) WT + MO1-ctsd ZDB-PUB-130322-33; (bent) WT + MO1-ctsd ZDB-PUB-130322-33; 1 more
- prmt1: (broken) WT + MO1-prmt1 ZDB-PUB-110119-4; (anterior-posterior axis decreased length) WT + MO1-prmt1 ZDB-PUB-110119-4
- cd248b: (dorsalized) AB + MO1-cd248b ZDB-PUB-190828-7; (curved) AB + MO1-cd248b ZDB-PUB-190828-7; (decreased amount) cd248b<ouc302/ouc302> (AB) ZDB-PUB-220921-5; 1 more
- agrp: (decreased length) WT + MO1-agrp ZDB-PUB-120727-21; (decreased length) TL + MO1-agrp ZDB-PUB-130805-10; (decreased length) agrp<vu623/vu623> ZDB-PUB-190611-2; 2 more
- spint1a: (decreased life span) spint1a<fr26/fr26> ZDB-PUB-191212-23; (increased amount) WT + MO1-spint1a ZDB-PUB-180106-2; (increased amount) spint1a<hi2217Tg/hi2217Tg> ZDB-PUB-180106-2; 1 more
- clpb: (decreased length) WT + MO2-clpb ZDB-PUB-150205-8
- cln3: (thigmotaxis disrupted) TL + MO1-cln3 ZDB-PUB-160622-4; (lysosome increased size) TL + MO1-cln3 ZDB-PUB-160622-4; (dead) TL + MO1-cln3 ZDB-PUB-160622-4; 1 more
- yju2: (increased amount) yju2<zd1000/zd1000> (AB) ZDB-PUB-180209-5; (dead) yju2<zd1000/zd1000> (AB) ZDB-PUB-120907-18
- npsn: (decreased amount) npsn<sm15/+> ZDB-PUB-170825-10; (decreased amount) npsn<sm15/sm15> ZDB-PUB-170825-10
- sfrp2: (dorsalized) WT + MO4-sfrp2 ZDB-PUB-181110-9; (decreased amount) WT + MO4-sfrp2 ZDB-PUB-181110-9
- oprk1: (increased behavioural activity) WT + MO1-oprk1 ZDB-PUB-191212-36; (increased behavioural activity) WT + MO2-oprk1 ZDB-PUB-191212-36
- med11: (semi-viable) WT + CRISPR1-med11 + CRISPR2-med11 ZDB-PUB-220825-2; (dead) WT + CRISPR1-med11 + CRISPR2-med11 ZDB-PUB-220825-2
- cox7a1: (mitochondrion decreased amount) cox7a1<brn6/brn6> ZDB-PUB-240505-3; (decreased weight) cox7a1<brn6/brn6> ZDB-PUB-240505-3; (regulation of oxidative phosphorylation decreased process quality) cox7a1<brn6/brn6> ZDB-PUB-240505-3
- ptgs1: (viability) AB + MO1-ptgs1 ZDB-PUB-020521-8
- nr0b1: (decreased amount) nr0b1<zf716/zf716> (AB) ZDB-PUB-160610-17
- sphk2: (decreased amount) sphk2<wcm2/wcm2> (AB/TU) ZDB-PUB-190206-8; (increased amount) sphk2<wcm2/wcm2> ZDB-PUB-170929-3; (sphingosine 1-phosphate decreased amount) sphk2<wcm2/wcm2> ZDB-PUB-170929-3; 2 more
- alkal2b: (decreased amount) alkal2b<ya342/ya342> (AB) ZDB-PUB-171029-7
- rangrf: (decreased amount) rangrf<hzu101/hzu101> (AB) ZDB-PUB-201009-12; (decreased weight) rangrf<hzu102/hzu102> (AB) ZDB-PUB-201009-12; (decreased amount) AB + MO1-rangrf ZDB-PUB-160224-5; 2 more
- hsd17b4: (decreased amount) WT + MO1-hsd17b4 ZDB-PUB-160812-13
- gas5: (increased amount) gas5<a173/a173> (AB/TL) ZDB-PUB-190109-13
- lamp2: (decreased weight) lamp2<xu082/xu082> (WIK) ZDB-PUB-190624-9; (decreased amount) lamp2<xu082/xu082> (WIK) ZDB-PUB-190624-9; (decreased life span) lamp2<xu082/xu082> (WIK) ZDB-PUB-190624-9
- rabep1: (lethal (sensu genetics)) WT + MO1-rabep1 ZDB-PUB-080331-1
- ppp1r12a: (necrotic) ppp1r12a<hi2653Tg/hi2653Tg> ZDB-PUB-040708-1; (viability) ppp1r12a<hi2653Tg/hi2653Tg> ZDB-PUB-040708-1; (anterior-posterior axis truncated) AB/TU + MO3-ppp1r12a ZDB-PUB-180701-9; 1 more
- gba1: (swimming behavior decreased process quality) gba1<sh391/sh391> (AB/TL) ZDB-PUB-220506-4; (decreased amount) gba1<zf3252/zf3252> (AB/TL) ZDB-PUB-190929-10; (D-glucosylsphingosine increased amount) gba1<zf3252/zf3252> (AB/TL) ZDB-PUB-190929-10; 7 more
- gam: (lethal (sensu genetics)) gam<tf207d/tf207d> ZDB-PUB-060503-2; (viability) gam<tf207d/tf207d> ZDB-PUB-970210-25
- lum: (hypoplastic) WT + MO1-lum ZDB-PUB-100621-26
- phf21ab: (curved ventral) WT + MO1-phf21ab ZDB-PUB-120718-1
- unm_m668: (shape) unm_m668<m668> (AB) ZDB-PUB-060503-2; (decreased length) unm_m668<m668> (AB) ZDB-PUB-060503-2
- unm_m742: (shape) unm_m742<m742> (AB) ZDB-PUB-060503-2
- aftphb: (anterior-posterior axis curved) AB + MO1-aftphb ZDB-PUB-140821-3
- znf469: (decreased amount) znf469<zju237/zju237> ZDB-PUB-230601-37; (increased amount) znf469<zju237/zju237> ZDB-PUB-230601-37
- cbsb: (decreased life span) WT + MO4-cbsb ZDB-PUB-180306-5; (increased amount) WT + MO2-cbsb ZDB-PUB-201002-79; (increased amount) WT + CRISPR1-cbsb ZDB-PUB-201002-79; 10 more
- cdc25b: (lethal (sensu genetics)) cdc25b<cz319/cz319> (WIK) ZDB-PUB-050913-4; (shape) WT + MO1-cdc25b ZDB-PUB-120928-30; (shape) WT + MO2-cdc25b ZDB-PUB-120928-30; 2 more
- unm_sj196: (decreased life span) unm_sj196<sj196/sj196>; sj1Tg; y1Tg ZDB-PUB-170404-17
- cyp26a1: (increased curvature) WT + MO1-cyp26a1 ZDB-PUB-061116-11; (increased amount) cyp26a1<rw716/rw716> ZDB-PUB-190516-21
- dcn: (decreased length) WT + MO2-dcn ZDB-PUB-090217-33
- hirip3: (pigmented) WT + MO1-hirip3 ZDB-PUB-120510-20; (movement quality) WT + MO1-hirip3 ZDB-PUB-120510-20
- eif2s3: (viability) eif2s3<hi929Tg/hi929Tg> ZDB-PUB-040708-1
- cfap20: (curved ventral) WT + MO1-cfap20 ZDB-PUB-170525-9; (anterior-posterior axis decreased length) WT + MO1-cfap20 ZDB-PUB-170525-9; (decreased amount) cfap20<ua5025/ua5025> (AB) ZDB-PUB-221105-1
- dusp4: (increased amount) WT + MO3-dusp4 ZDB-PUB-171226-1; (decreased length) WT + MO2-dusp4 ZDB-PUB-080826-43; (increased amount) WT + MO1-dusp4 ZDB-PUB-171226-1; 2 more
- agap1: (viability) TU + MO1-agap1 ZDB-PUB-191110-4; (decreased mobility) TU + MO1-agap1 ZDB-PUB-191110-4
- unm_ty19a: (uncoordinated) unm_ty19a<ty19a/ty19a> ZDB-PUB-970210-19
- slc6a9: (lethal (sensu genetics)) slc6a9<te301/te301> ZDB-PUB-060503-2; (decreased mobility) slc6a9<te301/te301> ZDB-PUB-970210-34; (viability) slc6a9<te301/te301> ZDB-PUB-970210-34; 6 more
- unm_m399: (shape) unm_m399<m399> (AB) ZDB-PUB-060503-2; (decreased length) unm_m399<m399> (AB) ZDB-PUB-060503-2
- cyp11c1 (cytochrome P450, family 11, subfamily C, polypeptide 1): (fertility) cyp11c1<ihb284/ihb284> (AB) ZDB-PUB-200403-205
- notch3: (curved) notch3<fh332/fh332> ZDB-PUB-140127-7
- atp6ap1b: (decreased pigmentation) atp6ap1b<hi112Tg/hi112Tg> ZDB-PUB-040708-1; (decreased pigmentation) atp6ap1b<au82/au82> ZDB-PUB-150809-1; (viability) atp6ap1b<hi112Tg/hi112Tg> ZDB-PUB-991102-1; 2 more
- ccdc80l1: (movement behavioral quality) WT + MO2-ccdc80l1 ZDB-PUB-120306-12; (circling) WT + MO2-ccdc80l1 ZDB-PUB-120306-12; (circling) WT + MO1-ccdc80l1 ZDB-PUB-120306-12; 1 more
- unm_tm130e: (decreased length) unm_tm130e<tm130e/tm130e> ZDB-PUB-970210-9; (decreased length) unm_tm130e<tm130e> ZDB-PUB-060503-2
- mik: (degenerate) mik<m218/m218> (AB) ZDB-PUB-970210-10
- chmp7: (decreased amount) chmp7<mnu7/+> (TU) ZDB-PUB-201120-62; (increased behavioural activity) chmp7<mnu7/+> (TU) ZDB-PUB-201120-62; (increased behavioural activity) chmp7<mnu7/+>; knu3Tg ZDB-PUB-201120-62; 1 more
- cdc14b: (increased curvature) AB + MO1-cdc14b ZDB-PUB-121012-4; (decreased size) AB + MO1-cdc14b ZDB-PUB-121012-4
- oscp1a: (anterior-posterior axis decreased length) AB/TL + MO1-oscp1a ZDB-PUB-190517-5; (anterior-posterior axis increased curvature) AB/TL + MO1-oscp1a ZDB-PUB-190517-5
- wdr55: (shape) wdr55<hi2786bTg> ZDB-PUB-060503-2; (lethal (sensu genetics)) wdr55<hi2786bTg/hi2786bTg> ZDB-PUB-080908-13
- plxna2: (increased amount) WT + MO1-plxna2 ZDB-PUB-170426-4
- sam: (shape) sam<tb233a/tb233a> ZDB-PUB-060503-2; (viability) sam<tb233a/tb233a> ZDB-PUB-970210-12; (shape) sam<tb233a/tb233a> ZDB-PUB-970210-12; 2 more
- pdx1 (pancreatic and duodenal homeobox 1): (glutamic acid increased amount) pdx1<uh10/uh10> ZDB-PUB-200307-17; (ornithine decreased amount) pdx1<uh10/uh10> ZDB-PUB-200307-17; (proline increased amount) pdx1<uh10/uh10> ZDB-PUB-200307-17; 16 more
- ruvbl2: (decreased amount) ruvbl2<hi2394Tg/hi2394Tg> (AB/TU) ZDB-PUB-171109-10; (necrotic) ruvbl2<hi2394Tg/hi2394Tg> ZDB-PUB-040708-1; (bent) ruvbl2<hi2394Tg> ZDB-PUB-060503-2; 2 more
- hps4: (decreased pigmentation) AB + MO3-hps4 ZDB-PUB-250327-18; (decreased life span) WT + MO2-hps4 ZDB-PUB-191130-2; (Melanin decreased amount) AB + CRISPR1-hps4 ZDB-PUB-250327-18; 2 more
- musk: (viability) musk<te314b/te314b> ZDB-PUB-970210-34; (decreased mobility) musk<te314b/te314b> ZDB-PUB-970210-34; (lethal (sensu genetics)) musk<te314b/te314b> ZDB-PUB-060503-2; 1 more
- mapk1: (decreased length) WT + MO1-mapk1 ZDB-PUB-080610-3; (deformed) WT + MO1-mapk1 ZDB-PUB-080610-3
- hsf1: (decreased amount) WT + MO1-hsf1 ZDB-PUB-140303-9
- tnfaip3: (decreased size) tnfaip3<dgi4/dgi4> ZDB-PUB-201120-49; (decreased size) tnfaip3<dgi4/dgi4>; gz15Tg; m1018Tg ZDB-PUB-201120-49
- kif2c: (decreased amount) AB + MO1-kif2c ZDB-PUB-200502-3
- gstp1.2: (decreased amount) gstp1.2<muz301/muz301> ZDB-PUB-210131-5; (glutathione increased amount) gstp1.2<muz301/muz301> ZDB-PUB-210131-5; (glutathione disulfide decreased amount) gstp1.2<muz301/muz301> ZDB-PUB-210131-5; 3 more
- gcgra: (increased amount) gcgra<vu600/vu600> ZDB-PUB-151009-4; (decreased amount) gcgra<vu600/vu600> ZDB-PUB-151009-4
- e2f1: (increased amount) AB + MO1-e2f1 ZDB-PUB-171213-5; (decreased amount) AB + MO1-e2f1 ZDB-PUB-171213-5
- gbf1: (increased amount) gbf1<tsu3994/tsu3994>; s843Tg ZDB-PUB-161224-23
- atxn3: (decreased amount) WT + MO2-atxn3 ZDB-PUB-201120-94; (decreased size) AB + MO1-atxn3 ZDB-PUB-100105-30
- yap1: (decreased size) yap1<mw48/mw48> ZDB-PUB-181024-2; (decreased amount) yap1<swu45/swu45> ZDB-PUB-180603-5; (decreased amount) yap1<mw48/mw48> ZDB-PUB-181024-2; 8 more
- unm_tc227c: (decreased length) unm_tc227c<tc227c> ZDB-PUB-060503-2; (shape) unm_tc227c<tc227c> ZDB-PUB-060503-2
- dio3a: (decreased length) WIK + MO1-dio3a ZDB-PUB-140402-2
- mapk7 (mitogen-activated protein kinase 7): (dead) mapk7<syu501/syu501> (AB) ZDB-PUB-230601-34; (increased amount) mapk7<syu501/syu501> (AB) ZDB-PUB-230601-34; (deformed) mapk7<syu501/syu501> (AB) ZDB-PUB-230601-34
- bysl (bystin like): (shape) bysl<hi3351Tg> ZDB-PUB-060503-2
- golgb1 (golgin B1): (increased amount) golgb1<sa11389/sa11389> ZDB-PUB-180418-22; (increased amount) golgb1<bsl077/bsl077> ZDB-PUB-180418-22; (decreased length) WT + MO2-golgb1 ZDB-PUB-170527-6; 2 more
- adipor1b: (morphology) WT + MO1-adipor1b ZDB-PUB-160923-10
- mah: (decreased mobility) mah<tm127b/tm127b> ZDB-PUB-970210-34
- lrrc8aa: (increased amount) AB + MO3-lrrc8aa ZDB-PUB-200118-1; (decreased amount) AB + MO3-lrrc8aa ZDB-PUB-200118-1
- nono: (apoptotic) WT + MO1-nono ZDB-PUB-151109-1; (morphology) WT + MO1-nono ZDB-PUB-151109-1
- unm_tu13: (uncoordinated) unm_tu13<tu13/tu13> ZDB-PUB-970210-19; (viability) unm_tu13<tu13/tu13> ZDB-PUB-970210-19
- wnt10a: (decreased amount) WT + MO1-wnt10a ZDB-PUB-171128-21
- smf: (decreased length) smf<tf239/+> ZDB-PUB-970108-4; (shape) smf<tf239> ZDB-PUB-060503-2
- myo1hb: (curved ventral) TU + MO1-myo1hb ZDB-PUB-180710-16
- lft1 (lefty1): (medial region increased distribution) lft1<a145/a145> (AB/TL) ZDB-PUB-181118-19; (medial region increased amount) lft1<a145/a145> (AB/TL) ZDB-PUB-181118-19
- b3galt6: (decreased amount) b3galt6<cmg20/cmg20> ZDB-PUB-201229-37; (decreased length) b3galt6<cmg20/cmg20> ZDB-PUB-201229-37; (decreased weight) b3galt6<cmg20/cmg20> ZDB-PUB-201229-37
- chm: (decreased amount) chm<ru848/ru848> ZDB-PUB-160623-6; (decreased amount) chm<ru848/ru848> (AB) ZDB-PUB-231002-154; (increased amount) chm<ru848/ru848> (AB) ZDB-PUB-231002-154; 18 more
- parp3: (dead) WT + MO1-parp3 ZDB-PUB-110131-18; (dead) WT + MO2-parp3 ZDB-PUB-110131-18; (decreased length) WT + MO1-parp3 ZDB-PUB-110131-18
- mtch2: (decreased amount) AB + MO2-mtch2 ZDB-PUB-160729-2; (decreased amount) AB + MO1-mtch2 ZDB-PUB-160729-2
- unm_tf244: (decreased length) unm_tf244<tf244> ZDB-PUB-060503-2; (viability) unm_tf244<tf244/tf244> ZDB-PUB-970210-9; (decreased length) unm_tf244<tf244/tf244> ZDB-PUB-970210-9
- vgll4b (vestigial-like family member 4b): (hemoglobin decreased amount) vgll4b<zf3437/zf3437> ZDB-PUB-190921-4; (heme decreased amount) vgll4b<zf3437/zf3437> ZDB-PUB-190921-4; (decreased amount) vgll4b<zf3437/zf3437> ZDB-PUB-190921-4; 2 more
- unm_tf228: (decreased mobility) unm_tf228<tf228/tf228> ZDB-PUB-970210-34; (immobile) unm_tf228<tf228/tf228> ZDB-PUB-970210-34
- ctnna1: (morphology) WT + MO1-ctnna1 ZDB-PUB-120106-13; (morphology) WT + MO2-ctnna1 ZDB-PUB-120106-13; (dead) TL + MO2-ctnna1 ZDB-PUB-160911-6; 4 more
- fastkd2: (mitochondrion decreased functionality) AB + MO1-fastkd2 ZDB-PUB-200118-10
- pdcd11: (increased amount) pdcd11<zf3478/zf3478> ZDB-PUB-200728-20; (decreased amount) pdcd11<zf3478/zf3478> ZDB-PUB-200728-20
- igfbp7 (insulin like growth factor binding protein 7): (anterior-posterior axis decreased length) AB/TU + MO1-igfbp7 ZDB-PUB-090629-14; (anterior-posterior axis decreased length) AB/TU + MO2-igfbp7 ZDB-PUB-090629-14
- ptch1: (dead) ptch1<tj222/tj222> (AB) ZDB-PUB-111027-21; (decreased size) ptch1<tj222/tj222> (AB) ZDB-PUB-111027-21; (decreased size) ptch1<tq236/tq236> ZDB-PUB-970210-21; 6 more
- lbx2: (wholly dorsalized) AB/TU + MO4-tp53 + MO5-lbx2 + MO8-lbx2 ZDB-PUB-141106-9; (elongated) AB/TU + MO4-tp53 + MO5-lbx2 + MO8-lbx2 ZDB-PUB-141106-9; (elongated) AB/TU + MO4-tp53 + MO6-lbx2 + MO7-lbx2 ZDB-PUB-141106-9; 1 more
- znf574 (zinc finger protein 574): (dead) znf574<hkz1/hkz1> (AB) ZDB-PUB-110119-28
- myoc: (decreased amount) myoc<ucl2/+> (AB) ZDB-PUB-210213-9; (decreased amount) myoc<ucl2/ucl2> (AB) ZDB-PUB-210213-9
- ctsba: (ventral region decreased amount) ctsba<p24bdth/+> (TL) ZDB-PUB-160220-5; (mislocalised) ctsba<p24bdth/+> (TL) ZDB-PUB-160220-5; (dorsal region increased distribution) ctsba<p24bdth/+> (TL) ZDB-PUB-160220-5; 8 more
- csmd1a: (decreased length) WT + CRISPR5-csmd1a + CRISPR6-csmd1a ZDB-PUB-250109-171
- ghrl: (decreased length) WT + MO2-ghrl ZDB-PUB-090310-14; (decreased amount) ghrl<wmu1/wmu1> (AB) ZDB-PUB-230418-51; (decreased length) WT + MO1-ghrl ZDB-PUB-090310-14
- cib2: (unbalanced) WT + MO1-cib2 ZDB-PUB-121010-37; (decreased pigmentation) WT + MO2-cib2 ZDB-PUB-121010-37; (decreased pigmentation) WT + MO1-cib2 ZDB-PUB-121010-37
- gli1: (curved ventral) gli1<ts269/ts269> ZDB-PUB-030307-2; (viability) gli1<ts269/ts269> ZDB-PUB-970210-11; (lethal (sensu genetics)) gli1<ts269/ts269> ZDB-PUB-060503-2; 7 more
- brca2: (double-strand break repair decreased occurrence) brca2<zf1074/zf1074> ZDB-PUB-170607-8; (decreased male fertility) brca2<hg45/hg45> ZDB-PUB-181213-8; (increased distribution) brca2<zf1074/zf1074> ZDB-PUB-170607-8; 1 more
- rnf4: (decreased amount) rj30Tg + MO1-rnf4 ZDB-PUB-180418-6
- nt5c2a: (decreased amount) nt5c2a<sa17723/sa17723> ZDB-PUB-201002-190; (absent) nt5c2a<sa17723/sa17723> ZDB-PUB-201002-190; (decreased amount) AB + MO1-nt5c2a ZDB-PUB-201002-190; 1 more
- cpt: (shape) cpt<m282> (HK/AB) ZDB-PUB-060503-2; (shape) cpt<m70> (AB) ZDB-PUB-060503-2; (shape) cpt<m346> (AB) ZDB-PUB-060503-2; 1 more
- chrdl2 (chordin like 2): (decreased length) WT + MO2-chrdl2 ZDB-PUB-100317-27; (decreased length) WT + MO2-chrdl2 + MO4-tp53 ZDB-PUB-100317-27; (broken) WT + MO2-chrdl2 ZDB-PUB-100317-27; 2 more
- bmp5: (decreased amount) TU + MO2-bmp5 ZDB-PUB-161030-13; (decreased amount) TU + MO2-bmp5 + MO4-tp53 ZDB-PUB-161030-13; (anterior region decreased amount) TU + MO2-bmp5 ZDB-PUB-161030-13
- ythdf2: (increased amount) ythdf2<ch200> (AB) ZDB-PUB-170214-2; (absent) ythdf2<ch200> (AB) ZDB-PUB-170214-2; (decreased amount) ythdf2<ch200> (AB) ZDB-PUB-170214-2; 1 more
- pcgf1: (increased amount) WT + MO1-pcgf1 ZDB-PUB-210213-15; (decreased amount) WT + MO1-pcgf1 ZDB-PUB-210213-15; (decreased size) pcgf1<ul1/ul1> (TU) ZDB-PUB-160722-2; 1 more
- ntrk2b: (decreased amount) WT + MO2-ntrk2b ZDB-PUB-190216-5; (dopamine decreased amount) WT + MO2-ntrk2b ZDB-PUB-190216-5; (serotonin decreased amount) WT + MO2-ntrk2b ZDB-PUB-190216-5
- dkc1: (dead) dkc1<elu1/elu1> (TU) ZDB-PUB-200620-13; (decreased life span) dkc1<elu1/elu1> (TU) ZDB-PUB-200620-13; (decreased weight) dkc1<elu2/elu2> (TU) ZDB-PUB-200620-13; 2 more
- ndufaf7: (morphology) WT + MO1-ndufaf7 ZDB-PUB-140520-4; (respiratory chain complex I decreased amount) WT + MO1-ndufaf7 ZDB-PUB-140520-4
- kirrel1b: (curved) WT + MO1-kirrel1b ZDB-PUB-100322-2
- spg11 (SPG11 vesicle trafficking associated, spatacsin): (paralysed) WT + MO3-spg11 ZDB-PUB-180628-15; (decreased mobility) WT + MO3-spg11 ZDB-PUB-180628-15
- vmp1: (dead) vmp1<jt3/jt3> (RW) ZDB-PUB-190919-1
- slc41a1: (magnesium(2+) decreased amount) TL + MO2-slc41a1 ZDB-PUB-181114-15; (increased amount) TL + MO3-slc41a1 ZDB-PUB-181114-15
- mir145: (increased amount) WT + MO4-mir145 ZDB-PUB-170105-5
- zdhhc17 (zDHHC palmitoyltransferase 17): (habituation decreased rate of occurrence) zdhhc17<p174/p174> ZDB-PUB-200606-33; (habituation decreased rate of occurrence) zdhhc17<p408/p408>; p409Tg ZDB-PUB-200606-33; (habituation decreased rate of occurrence) zdhhc17<p174/p174>; p409Tg ZDB-PUB-200606-33; 1 more

Phenotype: whole organism
Anatomical structure that is an individual member of Danio rerio.
Identifier: ZFA:0001094
Synonyms: multi-cellular organism
Parent terms: is a anatomical structure
Child terms with annotated genes: male organism (192); female organism (191); compound organ (5034); embryonic structure (906); organism subdivision (4720); anatomical system (6111); portion of organism substance (709); cell (3146)
